Organism: Homo sapiens
Source: Harmonizome dataset GeneSigDB Published Gene Signatures
Set type: PubMedID
Association: gene-PubMedID associations by PubMedID of publication reporting gene signature
Measurement: association by data aggregation

Genes (19):
ATP2B4, HSD17B12, ALG13, ZNF77, VAMP7, GPRASP3, YIPF6, PSMD10, CCDC43, FLOT2, KRT17, BLTP3A, ZNF711, ZNF518B, DHX35, GPRASP2, LAMB3, GUK1, ARMCX5

Set: 18679425-Table3
Study: PMID:18679425
Link: http://genesigdb.org/genesigdb/signaturedetail.jsp?signatureId=18679425-Table3
